Organism: Homo sapiens
Source: miEAA, GO Annotations indirect mature

microRNAs (13):
hsa-miR-2861, hsa-miR-1295b-3p, hsa-miR-1229-3p, hsa-miR-6830-5p, hsa-miR-580-5p, hsa-miR-1303, hsa-let-7a-5p, hsa-miR-3142, hsa-miR-1245b-5p, hsa-miR-4719, hsa-miR-124-3p, hsa-miR-4731-3p, hsa-miR-4801

microRNA set: exo-alpha-(2->8)-sialidase activity (GO:0052796)
